Organism: Rattus norvegicus
Source: Rat Genome Database disease ontology annotations
Evidence codes: ISO sequence orthology

Genes annotated directly (2):
- Cnot1 (CCR4-NOT transcription complex, subunit 1): ISO from ClinVar PMID:25741868
- Lss (lanosterol synthase): ISO from OMIM; ISO from ClinVar PMID:17576681

Disease: alopecia-mental retardation syndrome 4
An alopecia-mental retardation syndrome that has material basis in homozygous or compound heterozygous mutation in the LSS gene on chromosome 21q22.
Identifier: DOID:0080950
Synonyms: alopecia-intellectual disability syndrome 4; APMR4
Parent terms: is a autosomal recessive disease; is a alopecia-mental retardation syndrome
